Organism: Mus musculus
Source: Gene Ontology annotations
Aspect: biological process
Evidence codes: IMP mutant phenotype

Genes annotated directly (1):
- Dmpk (dystrophia myotonica-protein kinase): acts upstream of or within, IMP (occurs in cell of skeletal muscle; occurs in skeletal musculature) PMID:11526199

GO term: regulation of excitatory postsynaptic membrane potential involved in skeletal muscle contraction
Any process, involved in skeletal muscle contraction, that modulates the establishment or extent of the excitatory postsynaptic potential (EPSP). Excitatory postsynaptic potential (EPSP) is a temporary increase in postsynaptic potential due to the flow of positively charged ions into the postsynaptic cell. The flow of ions that causes an EPSP is an excitatory postsynaptic current (EPSC) and makes it easier for the neuron to fire an action potential.
Identifier: GO:0014853
Synonyms: regulation of excitatory post-synaptic membrane potential involved in skeletal muscle contraction
Parent terms: is a modulation of excitatory postsynaptic potential; part of skeletal muscle contraction; part of regulation of skeletal muscle contraction by neural stimulation via neuromuscular junction
